# CXXC5 (CXXC finger protein 5)

Organism: Homo sapiens
Source: ChEA3 tissue library, cervix
Content: genes co-expressed with the factor in samples of this tissue

Co-expressed genes (300):
SSBP3, PTMS, NHERF1, EPHX1, G6PD, CDKN2A, PIK3R2, FOXO6, ZNF428, SP8, HCN2, CCDC107, CYB5R3, CLPTM1, FGFRL1, LAGE3, LRRC15, ERG, IRX3, PRRX2, MRPL41, ALKBH7, NKX2-1, POLR2L, DLX1,
PNKD, IRX5, TMEM160, ATP6V0C, SDF4, CCDC85B, NDUFS6, SLC25A1, MZT2B, DISP1, WBP2, GIPC3, SLC25A23, DRD4, CRELD2, STRN4, INAFM1, BASP1, MRPS34, CTU1, MLLT1, NICOL1, RNASEK, SDF2L1, LMAN2,
SOX18, GJD3, CRIP2, LRFN1, GLIS1, CTXN1, PLPPR2, HSPB1, IDH3G, GSK3A, RTN4R, RARG, TKT, HNRNPUL1, THRA, ECH1, RP11-80H5.5, CDKN2C, LMO1, FAM89B, CDR2L, STXBP1, NRGN, SOX12, CDKN1C,
USF2, EMP3, HECTD3, SNTA1, NAPA, SNCG, BEX3, SLC7A5, ENDOG, PFN1, RAB5C, CSNK1G2, GADD45GIP1, SNRNP70, EMC6, LY6E, DPM3, FAM133A, MLF2, RTL8C, DLX2, EXOSC4, ZNF362, RANBP3, ACKR3,
CAVIN3, TPM2, PRR7, GAMT, CBX4, AKT1S1, NELFB, TRIR, CABLES1, GIP, SERPINH1, MRPL34, MIF, DLX3, PPP5C, TSR3, TLX3, HOXD4, LMO4, RTL8B, PITX1, ZNF703, PHLDA2, NUDT1, TRAF7,
CBFA2T3, ENTREP3, BIN1, STUB1, C19orf53, SGCA, PAFAH1B3, PDXP, C1QTNF1, SELENOO, HPD, RTN4RL1, KIF1C, CKB, SHANK3, MYDGF, SIX2, NFIC, USP5, RPL36, MPV17L2, CRTAC1, NR2F6, TLE5, GRINA,
A3GALT2, BORCS6, MXD4, ERF, FAM174C, FZD2, PDE4A, LRRC26, NHLH1, ATOH8, YBX1, BICRA, CCDC102A, FAM234A, ZNF628, GET3, RP11-342M3.2, PDK2, ZIC2, GALNT2, PDF, ROGDI, TRAPPC1, MYL11, WHRN,
VASN, ACO2, WBP1, CHCHD10, TADA3, FAM171A2, SREBF2, ASPHD1, EFNA2, RPL8, CXXC1, SCAND1, NKX2-8, RPRM, RS1, MRPL12, HRCT1, IRF2BP1, ROR2, SELENBP1, AC009336.19, CCDC34, TAF6, VKORC1, AP2A1,
SYT7, SEMA3F, KHSRP, MAPKAPK2, DMPK, CLTA, FLOT2, NME4, TBX15, FKBP8, AL034550.1, AP2S1, CACNG3, TBCB, SLC25A22, TXNL4A, ISL2, CUTA, PAM16, RAB35, ZBTB7A, CLPP, RBM42, MRPL4, PVRIG2P,
BCL9, ARHGDIA, RP1-179P9.3, CPLX1, NAA38, FSCN1, SAC3D1, ERVV-2, OAF, EVI5L, ETV2, NDUFB10, RP5-1061H20.3, FKBP2, TESK1, S1PR5, CLIC3, RP11-352E6.2, HEXIM1, GLI2, USP2, YIF1B, KIAA0930, RNF220, POP7,
POLDIP3, MAMLD1, MCAT, CHLSN, SYMPK, ZNF503, ACTN4, ISM1, TRIP6, ZNF219, ALG12, AP1B1, MAPK3, TUSC1, AURKAIP1, RNF126, BPIFB4, MAPK4, LMNA, MYO1C, ZNF787, CDIP1, LMTK3, SLC25A6, NSDHL,
NACC2, AHRR, CBX8, PAK4, GATA5, U2AF2, MMP15, UBE2M, SCAF1, EDF1, IQSEC2, LSM4, FURIN, RBPMS2, GTPBP6, CTD-2410N18.5, PTOV1, KIF26A, GPX4, AMH, TMEM184B, REEP6, MTSS2, CH507-9B2.2, G6PC3
